# ptn

Organism: Homo sapiens
Source: Harmonizome dataset GeneRIF Biological Term Annotations
Set type: biological term
Association: gene-biological term associations from literature-supported statements describing functions of genes
Measurement: association by literature curation

pleiotrophin.  (NCBI Entrez Gene Database, 5764)

Genes (18):
NUF2, PTPRZ1, IGF2, SDC2, PTN, ACAN, MDS2, MDK, CXCL12, SDC3, EFNB1, DCD, ALK, ETV6, NUCLEOLIN, PADI2, NDC80, JUN
